Organism: Homo sapiens
Source: MSigDB 2026.2.Hs, WikiPathways

Members (17):
- MAPK3 (mitogen-activated protein kinase 3)
- MDH1 (malate dehydrogenase 1)
- MLST8 (MTOR associated protein MLST8)
- MTOR (mechanistic target of rapamycin kinase)
- PARP2 (poly(ADP-ribose) polymerase 2)
- PMAIP1 (phorbol-12-myristate-13-acetate-induced protein 1)
- PPARGC1A (PPARG coactivator 1 alpha)
- PRKAA1 (protein kinase AMP-activated catalytic subunit alpha 1)
- PRKAA2 (protein kinase AMP-activated catalytic subunit alpha 2)
- PRKAB1 (protein kinase AMP-activated non-catalytic subunit beta 1)
- PRKAB2 (protein kinase AMP-activated non-catalytic subunit beta 2)
- PRKAG1 (protein kinase AMP-activated non-catalytic subunit gamma 1)
- PRKAG2 (protein kinase AMP-activated non-catalytic subunit gamma 2)
- PRKAG3 (protein kinase AMP-activated non-catalytic subunit gamma 3)
- RPS6KB1 (ribosomal protein S6 kinase B1)
- RPTOR (regulatory associated protein of MTOR complex 1)
- SIRT1 (sirtuin 1)

Gene list: WP_AGE_RELATED_MACULAR_DEGENERATION
Age related macular degeneration
Exact source: WP5526
